Organism: Gallus gallus
Source: Gene Ontology annotations
Aspect: biological process
Evidence codes: IEA electronic annotation

Genes annotated directly (1):
- SKA3 (spindle and kinetochore associated complex subunit 3): involved in, IEA

Further genes annotated to more specific terms (1):
- MAD2L1BP (MAD2L1 binding protein)

GO term: negative regulation of mitotic spindle assembly checkpoint signaling
Any process that stops, prevents, or reduces the frequency, rate or extent of negative regulation of mitotic spindle assembly checkpoint signaling.
Identifier: GO:0140499
Parent terms: is a negative regulation of cell cycle process; is a positive regulation of mitotic metaphase/anaphase transition; is a positive regulation of mitotic sister chromatid segregation; is a negative regulation of spindle checkpoint; is a regulation of mitotic cell cycle spindle assembly checkpoint
Regulates: negatively regulates mitotic spindle assembly checkpoint signaling
Child terms with annotated genes: deactivation of mitotic spindle assembly checkpoint (1)
